Relations of Homo sapiens ZNF763 in curated interaction databases, through Pathway Commons

ZNF763 interacts with GADD45G (IntAct/BioGRID) [PMID 32296183]; KRTAP10-3 (BioGRID) [PMID 25416956]; SUFU (IntAct/BioGRID) [PMID 32296183]; ZNF69 (BioGRID) [PMID 33961781].